Gene set: Exudative vitreoretinopathy
Species: Homo sapiens
Database: Enrichr library Jensen DISEASES
Set type: genes associated with a disease
Resource: http://diseases.jensenlab.org/

Genes (16):
- GORASP2 (golgi reassembly stacking protein 2)
- CRYZL1 (crystallin zeta like 1)
- PLEKHB2 (pleckstrin homology domain containing B2)
- CADPS2 (calcium dependent secretion activator 2)
- ZNF408 (zinc finger protein 408)
- KCNH8 (potassium voltage-gated channel subfamily H member 8)
- NDP (norrin cystine knot growth factor NDP)
- GORASP1 (golgi reassembly stacking protein 1)
- RCBTB1 (RCC1 and BTB domain containing protein 1)
- FZD4 (frizzled class receptor 4)
- KIF11 (kinesin family member 11)
- CTC1 (CST telomere replication complex component 1)
- FZD1 (frizzled class receptor 1)
- PTGFRN (prostaglandin F2 receptor inhibitor)
- LRP5 (LDL receptor related protein 5)
- TSPAN12 (tetraspanin 12)
